Relations of Homo sapiens GRK2 in curated interaction databases, through Pathway Commons

GRK2 interacts with ACACA (IntAct/BioGRID) [PMID 23455922, 32707033]; ADRA2A (HPRD) [PMID 7876239]; ADRB2 (BioGRID) [PMID 8672451, 11309381, 14654844]; ADSL (BioGRID) [PMID 35831314]; AGTR1 (BioGRID/HPRD) [PMID 8662816, 9211925]; AKAP12 (HPRD) [PMID 11309381]; ALDH16A1 (BioGRID) [PMID 35831314]; APLNR (IntAct) [PMID 30409826]; APP (IntAct) [PMID 32814053]; ARHGAP24 (BioGRID) [PMID 36168627]; ARRB1 (BioGRID/HPRD) [PMID 8885248, 9501202, 21081496, 33844281]; ARRB2 (BioGRID) [PMID 14602721, 29054428]; BDKRB2 (HPRD) [PMID 11517230]; BICD1 (BioGRID) [PMID 28718761]; BICD2 (BioGRID) [PMID 28718761]; CALCOCO1 (BioGRID) [PMID 35271311]; CAPN2 (HPRD) [PMID 12130691]; CAV1 (BioGRID/HPRD) [PMID 10085129]; CCNB1 (DIP) [PMID 19502428]; CCR2 (HPRD) [PMID 9501202]; CCR4 (BioGRID/HPRD) [PMID 10754297]; CCR5 (HPRD) [PMID 10085131]; CDC37 (IntAct) [PMID 25036637]; CDC42BPA (BioGRID) [PMID 35271311]; CFTR (IntAct) [PMID 36012204].
GRK2 interacts with CLTC (BioGRID) [PMID 32962859]; CSNK1D (IntAct) [PMID 32814053]; CSNK2B (IntAct/BioGRID) [PMID 21900206]; CTR9 (IntAct/BioGRID) [PMID 26496610]; DDX6 (BioGRID) [PMID 26344197]; DNAAF5 (BioGRID) [PMID 26344197]; EDNRB (BioGRID) [PMID 9211925]; EGF (HPRD) [PMID 15620700]; EGFR (IntAct/BioGRID/HPRD) [PMID 15620700, 18463167, 28579429]; EPHA2 (IntAct/BioGRID) [PMID 21988832]; ERBB2 (IntAct/BioGRID) [PMID 31980649]; ERBB3 (IntAct) [PMID 32814053]; FBXO25 (BioGRID) [PMID 23940030]; FERMT2 (BioGRID) [PMID 26344197]; FOXR1 (BioGRID) [PMID 35271311]; FPR1 (IntAct/HPRD) [PMID 7836371, 22447027]; FRK (IntAct/BioGRID) [PMID 32707033]; FSHR (BioGRID/HPRD) [PMID 10379886]; GIT1 (IntAct/BioGRID/HPRD) [PMID 9826657, 10896954, 18369319]; GIT2 (BioGRID/HPRD) [PMID 10896954]; GNA15 (BioGRID) [PMID 12885252]; GNAQ (BioGRID/HPRD) [PMID 10567430, 10727532, 12885252, 21940795]; GNB1 (BioGRID/HPRD) [PMID 10744734, 15102938, 17548351]; GNB2 (BioGRID) [PMID 25982117, 37689310]; GNB3 (BioGRID) [PMID 27462452].
GRK2 interacts with GNG2 (HPRD) [PMID 10744734]; GPR17 (BioGRID) [PMID 26228571]; GRK3 (IntAct/BioGRID) [PMID 23455922, 28514442, 33961781]; GRM1 (BioGRID/HPRD) [PMID 15870073, 16091361]; HDAC6 (IntAct/BioGRID) [PMID 22193721]; HMGCS1 (BioGRID) [PMID 19953087]; HSP90AA1 (IntAct/BioGRID) [PMID 23455922]; HSP90AB1 (IntAct/BioGRID) [PMID 23455922]; KBTBD7 (BioGRID) [PMID 33961781]; KCNIP3 (BioGRID) [PMID 17102134]; MALT1 (BioGRID) [PMID 31961340]; MAPK3 (HPRD) [PMID 10574913]; MC4R (HPRD) [PMID 12639913]; MDM2 (IntAct/BioGRID/HPRD) [PMID 17006543, 21081496, 26228571, 30703414]; MED20 (BioGRID) [PMID 35831314]; MOV10 (BioGRID) [PMID 22658674]; NARS2 (BioGRID) [PMID 26344197]; NCAM1 (IntAct) [PMID 32814053]; NCS1 (HPRD) [PMID 12351722]; NFKBIA (IntAct/DIP) [PMID 19008357]; OPRD1 (HPRD) [PMID 11040053]; PAPOLA (BioGRID) [PMID 26344197]; PDC (BioGRID/HPRD) [PMID 10884381]; PDCL (BioGRID/HPRD) [PMID 10884381]; PDE6G (BioGRID/HPRD) [PMID 12624098].
GRK2 interacts with PDGFRB (BioGRID) [PMID 12381737]; PEBP1 (BIND/BioGRID/HPRD) [PMID 14654844]; PIK3CB (BioGRID) [PMID 12163475]; PIK3CG (BIND/HPRD) [PMID 12163475, 16094730]; PLCB1 (BioGRID) [PMID 10567430]; PLPBP (BioGRID) [PMID 26344197]; PPP1R16B (IntAct/BioGRID) [PMID 28514442, 33961781]; PPWD1 (BioGRID) [PMID 26344197]; PRKACA (HPRD) [PMID 11278469]; PRKCA (HPRD) [PMID 11042191]; PRKCB (BioGRID/HPRD) [PMID 12456365, 12679936, 29054428]; PRKCD (HPRD) [PMID 11042191]; PRKCG (HPRD) [PMID 11042191]; PRPF4 (IntAct/BioGRID) [PMID 26496610]; PTCH1 (IntAct/DIP/BioGRID) [PMID 19502428, 26885983, 31253779]; PTPRF (BioGRID) [PMID 26344197]; PYGL (BioGRID) [PMID 35831314]; RASGRF1 (IntAct/BioGRID) [PMID 21988832]; RCVRN (HPRD) [PMID 12507501]; RHO (BioGRID/HPRD) [PMID 10722682]; RIGI (BioGRID) [PMID 32513696]; RPLP2 (HPRD) [PMID 14997482]; RXRB (IntAct/BioGRID) [PMID 26496610]; SCFD2 (BioGRID) [PMID 33961781]; SLAIN2 (IntAct/BioGRID) [PMID 26496610].
GRK2 interacts with SLC51A (BioGRID) [PMID 26496610]; SMO (BioGRID) [PMID 31253779]; SNCA (BioGRID/HPRD) [PMID 10617630, 17893145]; SRC (BioGRID/HPRD) [PMID 12624098]; STAU1 (BioGRID) [PMID 36232890]; TBC1D14 (IntAct/BioGRID) [PMID 28514442, 33961781]; TIMP2 (BioGRID) [PMID 35831314]; TPM2 (HPRD) [PMID 16094730]; TRAF2 (BioGRID) [PMID 31986892]; TRIM67 (BioGRID) [PMID 36215168]; TUBB (IntAct) [PMID 24813628]; UBC (IntAct) [PMID 17006543]; VDR (BioGRID) [PMID 28579429]; VIM (BioGRID) [PMID 34079125]; WDR1 (BioGRID) [PMID 35831314].